Kinase: SGK1 (serum/glucocorticoid regulated kinase 1)
Organism: Homo sapiens
Source: KEA3, PhosD.All library
Content: substrates predicted by PhosD

Predicted substrates (316):
SMARCA5, LRRK2, PRKCA, GTF2F2, NTRK1, TRAF3, WNK4, HNF1B, WAC, BZW2, MAPKAPK5, BARD1, MAPK1, SGK3, MERTK, TSSK4, LIMK1, PSMD1, ING5, CEBPB, GATA2, FOXP1, ZMYND8, DAXX, TERF1,
CREM, MAPK6, TRIM41, RFX3, WDFY3, DYRK1B, ESYT2, SGK1, HIPK3, MAP3K5, EIF3A, WBP4, GNB1, TRAF6, IQGAP1, CDK7, POGZ, ETS1, PRKCH, RPS6KA3, RNF20, MTF2, MAP2K2, PRMT2, MAP2K4,
MAPK7, HIPK2, VAV1, APBB1, MAP3K2, PLK3, RNF11, PRKCG, EIF3I, ATF2, PACSIN1, GSK3A, CSNK1G2, MKRN2, PPP2R5B, RPS6KB1, RNF2, ZFYVE19, APBB2, HGS, MAP3K11, UBQLN1, RACK1, MLST8, MYB,
MKNK2, HIP1, INSR, MAPK14, STK39, HSF1, SYMPK, SH3GLB1, CSNK2A1, MAP4K1, AP2A2, RET, PIK3R2, PIK3R1, MARK2, RPS6KA1, PRKCZ, MINK1, RPS6KA2, EIF2B5, HSF4, RBBP4, CDK2, ALK, CUL5,
RICTOR, PRKG1, ABL2, MAP2K1, WDR83, CHD3, MAPKAPK2, EGFR, PASK, RNF7, PIAS4, PPP2R5C, MEOX1, METAP2, CUL1, HTT, RPS6KA4, AURKB, PAK2, GPRASP2, JUN, FGR, TOGARAM1, SORBS3, CREB3L1,
CAMKK2, AURKA, EIF3E, PIN1, CAMK1D, ZHX1, CTNNB1, FOS, PRKDC, FNBP4, LRSAM1, BMPR1A, OSTF1, RASA1, STK40, UBR5, DYRK3, MED16, ARHGEF2, JUND, BAZ1A, VAC14, SKP2, CRKL, CREB1,
SIX3, TCERG1, PIK3CA, BTRC, RPTOR, PRKCE, SHANK3, HDAC6, NFE2L1, STAC, DDB1, TGIF1, CHUK, CREB3L2, STK38, NLK, MAP3K10, CAMKK1, RNF111, PDPK1, SASH1, RAF1, CLTC, PA2G4, NTRK3,
USP9X, IFRD2, SHPRH, CILK1, KSR2, TTI1, GSK3B, CUL3, CHD4, HOXC11, MAPK12, HMGB1, DAB2IP, TOLLIP, RNF149, PSMD6, MEIS1, NEDD4L, CAMK2A, ATF6, ACVR1B, RBX1, GATA1, STRN3, RPS6KA5,
SORBS1, DYRK1A, KPNA3, WDR91, EED, PDX1, CDK3, RYK, PREX1, SYK, AKT3, CLASP1, ATM, AURKC, STUB1, PBX1, PACSIN3, FOXG1, SYVN1, STK4, SRGAP3, SETD2, ATF1, GATA4, BAIAP2,
NEK2, IPO4, CACNB1, ATR, BRCA1, MTA1, TNIK, SH3GL3, RBBP7, ELK1, KDM1A, KPNA2, NEK6, MTA2, TNK2, DGCR8, ABL1, NEDD4, DAPK3, PRKD3, MNAT1, AKT1, BRAP, COPB1, TSC2,
DAPK1, CDK5, DNMT3B, DNMT1, WNK1, PRPF40A, FBXL15, GRB2, KSR1, MAPKAPK3, MAFA, NKX2-1, NOXA1, FOXO3, MTOR, ARHGAP9, RNF40, AMFR, HOXC4, MAPK8, PTK6, API5, PML, MKNK1, MAP3K3,
IKBKB, NCOR1, ARAF, CDK6, LYN, ITCH, SRGAP2, DLG4, DEPTOR, LCK, H1-0, TRIM22, PLCB1, SRGAP1, BRAF, ZEB2, ILK, RPS6KB2, MAP3K1, YAP1, TSHZ3, MGRN1, TBP, MAPK3, ERF,
SGK2, CHD7, OXSR1, CUL2, MAP3K20, PRKCD, PRKACA, FBXO9, FBXW7, TRIP10, PRKX, CEBPA, PRKCB, SRMS, WNK3, POU2F1
